Gene set: p38MAPK cascade
Species: Homo sapiens
Database: Harmonizome dataset GO Biological Process Annotations 2025
Description: An intracellular protein kinase cascade containing at least a p38 MAPK, a MAPKK and a MAP3K. The cascade can also contain two additional tiers: the upstream MAP4K and the downstream MAP Kinase-activated kinase (MAPKAPK). The kinases in each tier phosphorylate and activate the kinases in the downstream tier to transmit a signal within a cell. (Gene Ontology, GO_0038066)
Link: http://amigo.geneontology.org/amigo/term/GO:0038066
Set type: biological process
Association: gene-biological process associations from curated gene annotations
Measurement: association by literature curation

Genes (13):
- LGALS9 (galectin 9)
- MAP2K3 (mitogen-activated protein kinase kinase 3)
- MAP2K6 (mitogen-activated protein kinase kinase 6)
- MAP3K15 (mitogen-activated protein kinase kinase kinase 15)
- MAP3K20 (mitogen-activated protein kinase kinase kinase 20)
- MAP3K4 (mitogen-activated protein kinase kinase kinase 4)
- MAP3K5 (mitogen-activated protein kinase kinase kinase 5)
- MAP3K6 (mitogen-activated protein kinase kinase kinase 6)
- MAP3K7 (mitogen-activated protein kinase kinase kinase 7)
- MAPK11 (mitogen-activated protein kinase 11)
- MAPK14 (mitogen-activated protein kinase 14)
- ZFP36 (ZFP36 zinc finger CCCH-type)
- ZFP36L1 (ZFP36 like 1 zinc finger CCCH-type)
